# abnormal ciliated cell

Organism: Xenopus laevis
Source: Xenbase phenotype annotations

Abnormality of ciliated cell.

Genes whose perturbation gives this phenotype (2):
- wnt11b.L (wingless-type MMTV integration site family, member 11B L homeolog): morpholino injection PMID:24058481
- tbc1d32.L (TBC1 domain family member 32 L homeolog): morpholino injection PMID:37768732

Identifier: XPO:0100715
Synonyms: abnormality of ciliated cell
